Sclerosis
Homo sapiens, Harmonizome dataset HuGE Navigator Gene-Phenotype Associations

Set type: phenotype
Association: gene-phenotype associations by automated GWAS curation
Measurement: genetic association by text-mining

Genes (26):
ABCB1 ABCC9 APOE AQP4 C9orf72 F13A1 GABBR1 GABRA1 GABRA6 GABRB2 GABRG2 GRN HTR1B HTRA1 IL1A IL1B KCNJ10 KCNMB4 MVP PRNP SCN1A SERPINE1 SLC6A4 TARDBP TMEM106B
TPH1
